Set: CX3CR1
Species: Homo sapiens
Database: Harmonizome dataset Pathway Commons Protein-Protein Interactions
Description: chemokine (C-X3-C motif) receptor 1. Fractalkine is a transmembrane protein and chemokine involved in the adhesion and migration of leukocytes. The protein encoded by this gene is a receptor for fractalkine. The encoded protein also is a coreceptor for HIV-1, and some variations in this gene lead to increased susceptibility to HIV-1 infection and rapid progression to AIDS. Four transcript variants encoding two different isoforms have been found for this gene. [provided by RefSeq, Jan 2010] (NCBI Entrez Gene Database, 1524)
Link: http://www.ncbi.nlm.nih.gov/gene/1524
Set type: interacting protein
Association: protein-protein associations from low-throughput or high-throughput protein-protein interaction data
Measurement: association by data aggregation

Genes (2):
- CX3CL1 (C-X3-C motif chemokine ligand 1)
- GRK6 (G protein-coupled receptor kinase 6)
